Organism: Canis lupus familiaris
Source: Gene Ontology annotations
Aspect: biological process
Evidence codes: IEA electronic annotation

Genes annotated directly: involved in, IEA (7):
A0A8I3PXP0, BSN, ERC1, ERC2, PCLO, RIMS1, RIMS2

GO term: maintenance of presynaptic active zone structure
A process which maintains the organization and the arrangement of proteins at the active zone to ensure the fusion and docking of vesicles and the release of neurotransmitters.
Identifier: GO:0048790
Synonyms: maintenance of pre-synaptic active zone structure
Parent terms: is a maintenance of synapse structure; is a presynaptic active zone organization
